Gene set: presentation
Species: Homo sapiens
Database: Harmonizome dataset GeneRIF Biological Term Annotations
Set type: biological term
Association: gene-biological term associations from literature-supported statements describing functions of genes
Measurement: association by literature curation

Genes (343):
MT-TE, TPM2, FGB, CRB1, ABCC8, HDAC5, ATP8B1, APP, F5, CST3, CD209, SLC13A5, PRTN3, JAM3, IL18, PRKN, HBA2, SOX11, DTNBP1, MT-ATP6, BCR, KCNA3, CD9, ACAN, NPM1,
CTSG, PSMB8, LAPTM5, MYCN, CASR, MMP9, FCGR3B, SFRP1, INSR, HLA-C, CHRNE, FGF2, HTT, CDKN1B, MT-TL1, POU1F1, TPM3, BST2, OLR1, PDIA3, NKX2-5, NOTCH1, PPIP5K2, PRPS1, CLCN1,
IGH, HLA-A, MR1, IL12A, MARCHF1, SEC23B, ENTR1, NPHP3, SNCA, CIITA, ATP7B, NDP, MAPK1, MTO1, TYR, SELPLG, CXCR4, GRM6, TAP1, FCGR1A, JUN, AVP, ANGPTL4, IFNAR1, CFTR,
STAT3, RAB27A, LRRK2, HMGB1, UBC, JAK2, TM4SF1, RAG1, SLC6A4, LHX4, CD86, BCL6, DKK1, NR0B1, ABL1, ATXN7, HLA-B, TLR2, VEGFA, CASP3, AIRE, TLR4, IL1A, SMPD1, CD1A,
TRG, ERAP1, TFE3, MYC, MAPK3, MAPT, ATXN3, SLC16A2, PSME2, CD8A, HEXA, FGA, IRF4, OTC, HLA-DQB1, ENG, FOXP1, CD207, CCR9, SACS, COL7A1, TAAR6, ROCK2, CASP9, VDR,
TRD, RLBP1, HNF1B, ICOSLG, AGXT, MRC1, DEPDC5, FLT1, CD44, KCNN4, CSMD1, TBP, SLC5A1, ACKR1, NOS3, PSMB9, YBX1, WDR35, VCP, CTLA4, VASP, ITGB4, TNF, CD1B, MYD88,
AKAP5, IGFALS, STXBP2, PSMB10, ALK, ATXN1, CCL5, EGF, RPE65, DPYD, TP53, GAD2, INS, GCH1, CD36, MLH1, IVD, NPR3, HLA-G, KCNA1, HLA-DOA, AFP, FLG, SHBG, ABHD5,
D2HGDH, PDIA2, PSMD4, LNPEP, APOC1, TMEM106B, PMEL, PLP1, ROCK1, CLIP1, PAFAH1B1, SLC30A8, ANXA2, CFI, MT-TV, HLA-DOB, SCN4A, CSF2, MYL3, GBA1, PPARG, HBA1, MMP14, SFTPB, CRP,
TAP2, SERBP1, RS1, AR, PTGS2, ETV6, GRN, PROC, FHL1, CACNA1A, APOE, PLA2G7, AGA, ARHGAP45, TNFRSF13B, BPI, TH, FLT3, SNAI1, HTR1A, FMR1, CD81, SOD1, PSEN1, ERAP2,
FCGRT, FLT3LG, HEXB, WT1, MTTP, NF1, SLC34A3, SCN5A, CGA, TARDBP, CD1D, COL10A1, CD1E, TNNT2, CD74, HIF1A, PRNP, ICAM1, HLA-DRB3, VNN2, IKZF1, KCNJ5, HLA-DRB1, SCIMP, CXCL8,
TICAM1, TAPBP, EPAS1, NLRP3, CTSD, EGFR, EPM2A, IFI30, RET, TLR9, DDB1, BRCA1, MIF, CD5, PAPPA, LRP1, F2, PTP4A3, PSME1, ASPA, BIRC5, LDLR, KIT, MMUT, LORICRIN,
C9orf72, PCSK7, KCNJ2, MMP3, CYP17A1, MEN1, RUNX1, SFTPC, IL6, ERBB2, NR3C1, APOH, CFH, AGK, IL4, CTAG1B, IL10, HFE, FCGR2A, INHBA, SELENON, CRYGD, TSHR, SNAI2, CYLD,
TNNI3, ATXN2, CD80, NOTCH3, VARS2, MUC1, STAT1, UBD, BMP2, EIF2B2, LAMP2, FGG, PF4, MYOD1, COL3A1, CEACAM5, BCL2, RAI1, RYR1, MEFV, MVK, F3, CTSS, ABCB11, NEWENTRY,
IFNG, HLA-DMB, HAS1, PTK2, EPCAM, CCR1, CCDC86, MYL2, VCAM1, AP2A1, MPZ, PRF1, KCNV2, THBD, XPO1, CD1C, CTNNBIP1, ADORA3
